succinate transmembrane transporter activity
Homo sapiens, Gene Ontology annotations

Enables the transfer of succinate, the dianion of ethane dicarboxylic acid, from one side of a membrane to the other.

Identifier: GO:0015141
Parent terms: is a C4-dicarboxylate transmembrane transporter activity
Child terms with annotated genes: citrate:succinate antiporter activity (1); succinate:proton symporter activity (1)
Aspect: molecular function
Evidence codes: IBA biological aspect of ancestor; IDA direct assay; IEA electronic annotation; TAS traceable author statement

Genes annotated directly (5):
- SLC13A3 (solute carrier family 13 member 3): enables, IDA (has target start location external side of plasma membrane; has target end location cytoplasmic side of plasma membrane) PMID:10992006; TAS (has target start location external side of plasma membrane; has target end location cytoplasmic side of plasma membrane; occurs in astrocyte of the cerebral cortex) PMID:10992006; IDA (has target start location external side of plasma membrane; has target end location cytoplasmic side of plasma membrane) PMID:21264516; IDA (has target start location external side of plasma membrane; has target end location cytoplasmic side of plasma membrane) PMID:24247155; 4 more
- SLC13A2 (solute carrier family 13 member 2): enables, IDA PMID:10894787; IDA (has target start location external side of plasma membrane; has target end location cytoplasmic side of plasma membrane) PMID:26176240; IBA; IEA
- SLC25A10 (solute carrier family 25 member 10): enables, IBA
- SLC13A5 (solute carrier family 13 member 5): enables, IBA; IEA
- SLC16A1 (solute carrier family 16 member 1): enables, IDA PMID:32946811

Further genes annotated to more specific terms (1):
SLC25A1
